Set: GMIP
Species: Homo sapiens
Database: Harmonizome dataset Pathway Commons Protein-Protein Interactions
Description: GEM interacting protein. This gene encodes a member of the ARHGAP family of Rho/Rac/Cdc42-like GTPase activating proteins. The encoded protein interacts with the Ras-related protein Gem through its N-terminal domain. Separately, it interacts with RhoA through a RhoGAP domain, and stimulates RhoA-dependent GTPase activity. Alternative splicing results in multiple transcript variants. [provided by RefSeq, Jan 2014] (NCBI Entrez Gene Database, 51291)
Link: http://www.ncbi.nlm.nih.gov/gene/51291
Set type: interacting protein
Association: protein-protein associations from low-throughput or high-throughput protein-protein interaction data
Measurement: association by data aggregation

Genes (22):
RHOA, RHOQ, RAC2, RHOG, RHOBTB2, RHOT2, RHOU, RHOB, RHOJ, RHOC, RHOV, MYC, RAC3, UBC, RHOH, RHOD, RHOBTB1, RHOT1, CDC42, RHOF, GEM, MAX
